Organism: Homo sapiens
Source: Enrichr library HuBMAP ASCTplusB augmented 2022
Set type: marker genes of a cell type
Resource: https://hubmapconsortium.github.io/ccf-asct-reporter/

Genes (105):
ZNF90P1, SLIT1, TLCD3B, SPINK8, CC2D2B, CLRN1, CYP46A1, H3C1, AC007326.1, RP11-73E6.2, C4BPA, CCDC150, H2AC13, ONECUT2, CFAP206, RP11-306K13.1, ILF2P1, CLLU1, CTD-3105H18.18, ATP6V0E1P1, FAM217A, TATDN1P1, HNRNPRP1, RP11-767L7.1, HTR3B,
NIP7P3, RP11-420K14.6, PVALB, DPP10, ELAVL4, STMN4, CALB1, TENM1, PHB1P12, AC069063.2, TTLL9, ASB4, GAPDHP42, AF131215.1, AC005042.2, CTCFL, LHX2, BEST3, CTD-2540L5.9, ADCYAP1R1, SCN7A, AC073410.1, RP4-591B8.2, CDCA4P4, HTRA4,
AMD1P4, GPR171, RP11-674I16.1, MTCO2P19, C6orf163, H2BC7, ACBD7, PNMA3, VDAC1P4, RP11-201O14.1, ACSM2A, TAS2R46, NEUROG2, GRIP1, RP11-274J7.3, CTC-498M16.3, SLCO5A1, RP11-757G14.3, SLC35E1P1, SNTG2, CHRM5, H1-5, LRRC9, CDH7, TBX4,
XKR5, TAFA2, LHX1, RP1-37M3.8, RP11-393I2.2, RP11-579O24.1, SLC22A11, SHOC1, STMN1P1, SYT16, RP11-5N19.3, RPL23AP50, ONECUT1, H4C11, RP11-829H16.5, SERTAD4BP, MTCYBP14, SMARCE1P1, RP5-837I24.5, APELA, CBLN2, RP11-849H4.2, PIGFP2, RP11-22B10.3, H2AC16,
OFD1P17, SCN11A, ADGRB3, PZP, TMC2

Set: Retina Horizontal cell - Eye
